microRNA set: positive regulation of vasculature development (GO:1904018)
Species: Mus musculus
Database: miEAA, GO Annotations mature

microRNAs (1):
mmu-miR-126a-3p
